microRNA: cfa-miR-34a
Species: Canis lupus familiaris
Database: miRDB v6.0
Method: targets predicted by MirTarget, scored from 50 to 100; a score above 80 is most likely real

Predicted targets, score 80 to 90 (57):
SHKBP1, ASIC2, HNF1A, LMAN1, NPNT, TANC2, GMIP, STRN3, GABRA3, FUT8, NEDD4, KLHL4, LOC102152620, ZNF644, TFCP2L1, PRRG3, BCL2, CDH9, MGAT4A, PPFIA1, TGIF2, TMEM184B, FLOT2, TOB2, KIAA1217,
INPP5K, TBL1XR1, PDGFRA, LHX2, GMFB, MAP2K1, UBP1, SLC6A1, ERC1, YKT6, STK10, ZNF385D, SAR1A, ZNF281, TAF5, CTNND2, RASGEF1C, BLTP2, AHCYL2, ACP5, TTC19, MLLT3, ITCH, SNX12, POGZ,
PLAG1, HS1BP3, SMIM15, TM6SF2, ZSWIM7, ELMOD1, GPATCH2L

Predicted targets, score 90 to 100 (35):
ACSM5 ASCL1 ATP2B4 CAMTA1 CPLX2 CUEDC1 F2RL2 FAM76A FGD6 FKBP1B HCN3 IQGAP3 JADE2 LEF1 MDM4 MET METAP1 MTCL2 NAV1 NAV3 NUMBL PACS1 PKP4 PNOC RAB43
RRAS SATB2 SCN2B SDK1 SGPP1 SNTB2 TMEM255A TSN UCN2 VAT1

Transcript models since retired from RefSeq, score 80 or more (182):
XM_005620964, XM_005623187, XM_014118027, XM_005641700, XM_014109749, XM_535151, XM_014117606, XM_005624234, XM_844699, XM_005633368, XM_005628338, XM_005627795, XM_005626063, XM_005621948, XM_014116962, XM_005621481, XM_014110380, XM_014111897, XM_005621146, XM_014111221, XM_014116839, XM_005622733, XM_005621483, XM_005632649, XM_014110382,
XM_014107348, XM_547000, XM_014115656, XM_005618871, XM_005639941, XM_005621479, XM_005621945, XM_014121757, XM_005627039, XM_548883, XM_014117608, XM_005624236, XM_005626549, XM_003435469, XM_014115655, XM_005631051, XM_014113395, XM_005637337, XM_014110482, XM_005631052, XM_014110677, XM_005624930, XM_005627035, XM_005618872, XM_005632648,
XM_531667, XM_005638154, XM_014116396, XM_014122736, XM_005627425, XM_014113895, XM_005629178, XM_014111896, XM_014111107, XM_548068, XM_014122642, XM_005623186, XM_005623192, XM_533910, XM_005637341, XM_844277, XM_542756, XM_005622275, XM_005615681, XM_014107005, XM_539696, XM_014122150, XM_005615393, XM_014119805, XM_014116755,
XM_005623196, XM_005619188, XM_005637340, XM_005632845, XM_005623190, XM_005632085, XM_014121733, XM_014112623, XM_005623729, XM_014111812, XM_005624237, XM_848173, XM_014115654, XM_014113891, XM_014111898, XM_005624931, XM_014109277, XM_014113391, XM_014114847, XM_005635787, XM_014108453, XM_005617055, XM_014110356, XM_014110036, XM_005623286,
XM_014114417, XM_014117607, XM_014116116, XM_005627034, XM_014121726, XM_005630146, XM_005628337, XM_005635788, XM_014113893, XM_014110418, XM_014120267, XM_014118028, XM_005615394, XM_014116532, XM_005637335, XM_014113452, XM_014122643, XM_014122151, XM_005640927, XM_005641699, XM_542141, XM_005640199, XM_014116533, XM_005634340, XM_014111895,
XM_843488, XM_005623188, XM_014117609, XM_014117610, XM_005639502, XM_014117448, XM_005634339, XM_014122069, XM_014121754, XM_014120245, XM_014106710, XM_014119347, XM_005623195, XM_005640148, XM_005623193, XM_005627037, XM_014111894, XM_014122152, XM_014109892, XM_014121742, XM_005621942, XM_014116793, XM_014106711, XM_014113453, XM_005623191,
XM_540493, XM_863319, XM_005627424, XM_014109202, XM_531939, XM_845104, XM_014116117, XM_014106742, XM_014122154, XM_005638103, XM_005637280, XM_014111109, XM_014106957, XM_014114845, XM_014120275, XM_844550, XM_014111813, XM_005637886, XM_003435468, XM_014108346, XM_005618873, XM_005625596, XM_005624238, XM_014119351, XM_014121728,
XM_005624945, XM_849532, XM_005624306, XM_014121740, XM_014113221, XM_005622734, XM_014119513
